# PMC3091648-1471-2164-11-451-S5.DOC-0-Top 100 CEBP Candidate Targets Unknown CEBPA

Organism: Homo sapiens
Source: Enrichr library Rummagene transcription factors
Set type: gene sets mined from supplementary tables of open-access papers
Resource: https://rummagene.com/

Genes (91):
ABCC3 ACOXL ACSL4 ACTB AHR ANKIB1 AQP5 B3GNT2 BDNF BEX1 BEX2 C6 CBFA2T3 CCNG2 CD38 CDKN2A CDKN2B CES3 CPD CYP2E1 DLK1 ELF5 ELOVL1 EMP2 ETS1
ETV5 EXOSC7 FABP5 FABP5P3 FAH FDPS FGFR2 FLI1 FOXA1 FOXO3 GADD45G GNA14 GNG2 GOLM1 GPAM GSAP HMGCS1 IER3 ITM2A KIT KLF7 KLF9 LIPA LPCAT1 LRP2
MBP ME1 MEF2C MMD MSN NDST1 NECTIN3 NGDN PODXL PRDM1 PRDX6 QKI RAB2A RAMP2 RCAN1 RGS2 RTKN2 RTN1 S100G SCHIP1 SCIN SCNN1B SERPINB9 SERPINF1 SFTPC
SIVA1 SLC34A2 SLK SMAD5 SOX2 SUPT16H SYTL2 TACSTD2 TGM2 TIMP3 TMOD3 TSPAN2 VSNL1 WWTR1 YWHAB ZNRF2

Study: PMC3091648
